sphingolipid metabolic process
Candida albicans SC5314, Gene Ontology annotations

The chemical reactions and pathways involving sphingolipids, any of a class of lipids containing the long-chain amine diol sphingosine or a closely related base (a sphingoid).

Identifier: GO:0006665
Synonyms: sphingolipid metabolism
Parent terms: is a lipid metabolic process
Child terms with annotated genes: ceramide metabolic process (10); inositol phosphoceramide metabolic process (6); glycosphingolipid metabolic process (10); sphingolipid biosynthetic process (26); sphingolipid catabolic process (3); sphingoid metabolic process (8)
Aspect: biological process
Evidence codes: IBA biological aspect of ancestor; IMP mutant phenotype; ISA sequence alignment; ISS sequence or structural similarity

Genes annotated directly (8):
- AUR1 (inositol phosphorylceramide synthase): acts upstream of or within, ISS PMID:10564728
- CCC2 (Cu(2+)-transporting P-type ATPase): acts upstream of or within, IMP PMID:40589096
- DES1 (Des1p): acts upstream of or within, ISA PMID:11937514
- FTR1 (high-affinity iron permease): acts upstream of or within, IMP PMID:40589096
- PKH2 (serine/threonine protein kinase): acts upstream of or within, IMP PMID:37561787
- SLD1 (Sld1p): acts upstream of or within, IMP PMID:19047747
- TSC13: involved in, IBA
- YPK1: acts upstream of or within, IMP PMID:37561787

Further genes annotated to more specific terms (28):
- IPT1 (inositolphosphotransferase)
- LCB2 (serine C-palmitoyltransferase)
- LAG1 (sphingosine N-acyltransferase)
- FEN1 (fatty acid elongase)
- CAALFM_C110960WA (uncharacterized protein)
- FEN12 (fatty acid elongase)
- LCB4 (sphinganine kinase)
- SCS7 (fatty acid alpha-hydroxylase)
- CAALFM_C201660CA (uncharacterized protein)
- BMT5 (Bmt5p)
- SUR2 (sphingosine hydroxylase)
- CAALFM_C703050WA (enoyl-CoA hydratase)
- CAALFM_C401090CA (uncharacterized protein)
- MTS1 (Mts1p)
- BMT6 (Bmt6p)
- RTA2 (phospholipid-translocating ATPase)
- YDC1 (alkaline dihydroceramidase)
- LAC1 (Lac1p)
- HSX11 (Hsx11p)
- KSR1 (3-dehydrosphinganine reductase)
- ORM1 (sphingolipid homeostasis protein)
- CAALFM_C303680WA (sphinganine-1-phosphate aldolase)
- CAALFM_C305280CA (uncharacterized protein)
- CAALFM_CR05140WA (uncharacterized protein)
- MIT1 (mannosylinositol phosphorylceramide synthase catalytic subunit)
- CAALFM_C703040WA (uncharacterized protein)
- CAALFM_CR08640CA (serine C-palmitoyltransferase)
- RHD1 (Rhd1p)
